# Chilton-Okur-Chung neurodevelopmental syndrome

Organism: Homo sapiens
Source: Rat Genome Database disease ontology annotations
Evidence codes: IAGP association of genotype and phenotype

This disease is characterized mainly by global developmental delay with variably impaired intellectual development and occasional speech delay.

Genes annotated directly (1):
- CDC42BPB (CDC42 binding protein kinase beta): IAGP from ClinVar; IAGP from OMIM; IAGP from ClinVar PMID:25741868; 2 more

Identifier: DOID:9007606
Synonyms: CDC42BPB-related disorder; CDC42BPB-related neurodevelopmental syndrome; CHOCNS
Parent terms: is a Neurodevelopmental Disorders
